GO term: IMP metabolic process
Species: Saccharomyces cerevisiae S288C
Database: Gene Ontology annotations
Description: The chemical reactions and pathways involving IMP, inosine monophosphate.
Identifier: GO:0046040
Synonyms: IMP metabolism
Parent terms: is a purine ribonucleotide metabolic process; is a purine ribonucleoside monophosphate metabolic process
Child terms with annotated genes: IMP biosynthetic process (12); IMP catabolic process (1)
Aspect: biological process
Evidence codes: IBA biological aspect of ancestor

Genes annotated directly (1):
- ADE12 (adenylosuccinate synthase): involved in, IBA

Further genes annotated to more specific terms (13):
ADE1, ADE13, ADE16, ADE17, ADE2, ADE4, ADE57, ADE6, ADE8, AMD1, HPT1, ISN1, XPT1
